# mir-743

Organism: Homo sapiens
Source: miEAA, miRBase Family precursor

microRNAs (5):
hsa-mir-888, hsa-mir-890, hsa-mir-892a, hsa-mir-892b, hsa-mir-892c
